Organism: Homo sapiens
Source: ChEA3, GTEx co-expression library
Content: the 300 genes whose expression follows the factor's most closely across GTEx samples

Co-expressed genes (300):
GNAI2, PPP1R18, PLEKHO2, ZYX, TNFRSF1A, RNF24, GLIPR2, DOCK11, SDCBP, CHST15, NHSL2, EMP3, MAP3K3, SHISA5, CDC42EP2, VASP, DOK1, PGS1, GBP2, PHF21A, VENTX, CAP1, TPD52L2, CCND3, HACD4,
STAT5B, RARA-AS1, CSGALNACT2, USB1, MTX2, PPM1M, PPM1F, RIN3, DENND3, SLC15A3, BIN3, NADK, FLOT1, STX11, MSN, CSF2RA, TKT, RAB32, IMPDH1, RFLNB, MED22, CD33, CD300C, SKAP2, HTRA2,
TYROBP, ARRB2, RARA, SDF2, TLR4, BST1, ATP6V0E1, B9D2, SPI1, PSTPIP1, PYGL, NINJ1, RHOA, LITAF, SENCR, RAB43, IFNGR2, IL17RA, LRPPRC, C5AR2, RHOG, RAB5C, HDAC7, ZNF467, IRAK3,
IL4R, STOM, RABGEF1, FTL, MEFV, ZDHHC18, MILR1, SIGLEC7, C3AR1, TMEM35B, PELATON, GNG10, SIGLEC9, HOOK1, OSCAR, PILRA, RASA3, KLF7, RASGRP4, ALPK1, LRRC25, LILRB3, RNASEK, RILPL2, NCF4,
CLEC4A, TRIM21, CYTH4, C1orf162, ARAP1, FLT3LG, HBB, GLA, TINF2, RAB29, ITGAM, ATP5IF1, PRAM1, LILRA6, SIRPB2, TREM1, SIPA1, PHC2, TLR2, ADGRG3, TGFB1, RNASEL, CEBPB, SIRPB1, FCGR2A,
IFITM3, C5AR1, MYO1F, PBX2, NCF2, GPX1, ADGRE5, BCORL1, TNFSF8, AGTRAP, STAT5A, WAS, MAPK14, APBB1IP, GPSM3, SLC12A9, CEACAM3, EMILIN2, ZNF230, CCR1, SIGLEC5, TBXAS1, HBA2, PPP1CC, CFP,
LAIR1, CARNMT1, RGS19, LINC00937, HCK, DPYD, LILRA2, BTBD19, FCER1G, SHKBP1, LCP2, NFE2, CHST11, CDC42SE1, GRAMD1A, FMNL1, CMTM7, IFITM2, TREML3P, FES, NUMB, SELPLG, MYADM, TSEN34, POU5F1P3,
ARPC4, TOR1A, ABTB1, LILRA1, ITGAX, PRR14, COLGALT1, SIGLEC14, FXYD5, ADGRE2, TNFRSF10C, AOAH, CD300LF, PXN, MPP1, VIM-AS1, GIMAP4, LILRB2, BIN2, LST1, PTCD3, RENBP, FGR, VAV1, ARHGAP25,
ADAM8, S100A4, ZC3HAV1, SERTAD3, VSIR, MCOLN1, CD300LB, ADGRE3, IFNAR2, IGSF6, LUCAT1, RBMS1, ADAMTSL4-AS1, PIK3R5, ZNFX1, CKLF, JDP2, ARPC1B, ST20, ZNF319, GNB2, ATOSB, HLA-L, SH3RF2, CNN2,
AKAP10, ANKRD13D, SECTM1, SH3BGRL3, C19orf38, CYBC1, S100Z, TNFSF13B, FPR2, FGD3, C3orf62, LY96, HLA-E, FPR1, R3HDM4, AP5B1, CGAS, GMFG, PEAK3, HLX, SLA, ANXA2R, TUFM, CSNK2A1, NFE4,
NDUFV1, GPR141, RRN3P2, SBNO2, PADI4, ZNF91, PCNX1, CXCR1, LIN37, APOBEC3A, SLC11A1, FFAR2, BMX, ITGB2, NCR1, RUFY1, ARV1, TLR1, ADAP2, GBGT1, RAB44, ARL11, RAB34, CNPY4, MOB3A,
DOK3, MLKL, HPS1, PDIK1L, MBOAT7, NDUFA10, CAMK1, GMIP, FLOT2, COTL1, HRH2, CLEC7A, PTPN12, GRAP2, NLRP12, PHF23, FUT7, CPEB3, HCST, FYB1, AOC2, ERICH1, CARD6, COMMD3, IRF2

Transcription factor: TFE3 (transcription factor binding to IGHM enhancer 3)
